Organism: Homo sapiens
Source: miEAA, MNDR precursor

microRNAs (1):
hsa-mir-618

microRNA set: Lymphoma follicular
